# TG(18:1(9Z)/18:3(6Z,9Z,12Z)/20:3n6)

Organism: Homo sapiens
Source: Harmonizome dataset HMDB Metabolites of Enzymes
Set type: metabolite
Association: protein-metabolite associations by manual literature curation
Measurement: association by literature curation

Genes (34):
LIPG, LPL, P4HB, PNPLA3, CPT1A, MTTP, SLC27A1, CD36, DGAT2, CEL, MOGAT2, CES1, CPT1B, MGLL, PNLIPRP2, PNLIP, PLB1, APOB, LIPC, LIPA, APOA1, APOA4, LIPF, DGAT1, PNLIPRP1,
CETP, MOGAT3, PNPLA4, APOE, MOGAT1, CPT2, APOC3, LIPE, APOA5

Link: http://www.hmdb.ca/metabolites/HMDB50029
